microRNA set: mir-1909
Organism: Homo sapiens
Source: miEAA, miRBase Family precursor

microRNAs (1):
hsa-mir-1909
